microRNA set: MUC17
Species: Homo sapiens
Database: miEAA, miRTarBase mature

microRNAs (30):
- hsa-miR-8073
- hsa-miR-6819-5p
- hsa-miR-6876-3p
- hsa-miR-342-5p
- hsa-miR-130b-5p
- hsa-miR-6747-5p
- hsa-miR-4664-5p
- hsa-miR-30c-5p
- hsa-miR-8053
- hsa-miR-6890-5p
- hsa-miR-4651
- hsa-miR-6845-3p
- hsa-miR-221-5p
- hsa-miR-6818-3p
- hsa-miR-6881-3p
- hsa-miR-6717-5p
- hsa-miR-30e-5p
- hsa-miR-6737-5p
- hsa-miR-4279
- hsa-miR-629-3p
- hsa-miR-6895-3p
- hsa-miR-626
- hsa-miR-593-3p
- hsa-miR-17-5p
- hsa-miR-877-3p
- hsa-miR-20b-5p
- hsa-miR-608
- hsa-miR-132-3p
- hsa-miR-20a-5p
- hsa-miR-6812-5p
